Organism: Homo sapiens
Source: Comparative Toxicogenomics Database

Marker or mechanism genes (5):
- C1QC (complement C1q C chain): PMID 35789393
- CYP2E1 (cytochrome P450 family 2 subfamily E member 1): PMID 26428356
- SOD1 (superoxide dismutase 1): PMID 19951287
- NLRC5 (NLR family CARD domain containing 5): PMID 36708882
- PPARA (peroxisome proliferator activated receptor alpha): PMID 18703563

Disease: Fatty Liver, Alcoholic
Identifier: MESH:D005235
